Gene list: PMC3357548 F3
Species: Homo sapiens
Database: Enrichr library PFOCR Pathways 2023
Study: PMC3357548
Set type: genes read from a pathway figure of a published paper
Resource: https://pfocr.wikipathways.org/

Genes (12):
CCL2, CAST, RELB, TNFSF12, CCL12, AKT2, GAK, TNF, JUN, FADD, RELA, CHUK
